GO term: presynaptic endocytosis
Species: Mus musculus
Database: Gene Ontology annotations
Description: A vesicle-mediated transport process in which the presynapse take up external materials or membrane constituents by the invagination of a small region of the plasma membrane to form a new membrane-bounded vesicle.
Identifier: GO:0140238
Parent terms: is a endocytosis; is a establishment of localization in cell
Child terms with annotated genes: synaptic vesicle endocytosis (59)
Aspect: biological process
Evidence codes: IDA direct assay; IEA electronic annotation; IMP mutant phenotype; ISO sequence orthology; NAS non-traceable author statement

Genes annotated directly (6):
- Aak1 (AP2 associated kinase 1): involved in, IDA (occurs in hippocampal formation) PMID:33376223; IMP (occurs in hippocampal formation) PMID:33376223; ISO
- Arfgap3 (ARF GTPase activating protein 3): involved in, IDA (occurs in photoreceptor ribbon synapse) PMID:24719103
- Calm3 (calmodulin 3): involved in, IDA (occurs in calyx of Held) PMID:31628181; IMP (occurs in calyx of Held) PMID:31628181; NAS (occurs in calyx of Held) PMID:31628181; IEA
- Calm2 (calmodulin 2): involved in, IDA (occurs in calyx of Held) PMID:31628181; IMP (occurs in calyx of Held) PMID:31628181; IEA
- Necap1 (NECAP endocytosis associated 1): involved in, ISO; IEA
- Calm1 (calmodulin 1): involved in, IDA (occurs in calyx of Held) PMID:31628181; IMP (occurs in calyx of Held) PMID:31628181; NAS (occurs in calyx of Held) PMID:31628181; IEA

Further genes annotated to more specific terms (59):
- Amph (amphiphysin)
- Ap1g1 (adaptor protein complex AP-1, gamma 1 subunit)
- Ap2a1 (adaptor-related protein complex 2, alpha 1 subunit)
- Ap2a2 (adaptor-related protein complex 2, alpha 2 subunit)
- Ap2b1 (adaptor-related protein complex 2, beta 1 subunit)
- Ap2m1 (adaptor-related protein complex 2, mu 1 subunit)
- Ap2s1 (adaptor-related protein complex 2, sigma 1 subunit)
- Ap3b2 (adaptor-related protein complex 3, beta 2 subunit)
- Ap3d1 (adaptor-related protein complex 3, delta 1 subunit)
- Ap3m2 (adaptor-related protein complex 3, mu 2 subunit)
- Ap3s1 (adaptor-related protein complex 3, sigma 1 subunit)
- Ap3s2 (adaptor-related protein complex 3, sigma 2 subunit)
- Arf6 (ARF GTPase 6)
- Atp8a1 (ATPase phospholipid transporting 8A1)
- Bin1 (bridging integrator 1)
- Bltp1 (bridge-like lipid transfer protein family member 1)
- Btbd8 (BTB domain containing 8)
- Canx (calnexin)
- Capn2 (calpain 2)
- Cd24a (CD24a antigen)
- Cdk5 (cyclin dependent kinase 5)
- Clta (clathrin light chain A)
- Cltb (clathrin light chain B)
- Cltc (clathrin heavy chain)
- Ctbp1 (C-terminal binding protein 1)
- Dennd1a (DENN domain containing 1A)
- Diaph1 (diaphanous related formin 1)
- Dnajc6 (DnaJ heat shock protein family (Hsp40) member C6)
- Dnm1 (dynamin 1)
- Dnm1l (dynamin 1-like)
- Dnm2 (dynamin 2)
- Dnm3 (dynamin 3)
- Eps15l1 (EGFR pathway substrate 15-like 1)
- Fcho1 (FCH domain only 1)
- Fcho2 (FCH domain only 2)
- Grn (granulin)
- Itsn1 (intersectin 1 (SH3 domain protein 1A))
- Itsn2 (intersectin 2)
- Nlgn3 (neuroligin 3)
- Ophn1 (oligophrenin 1)
- Pacsin1 (protein kinase C and casein kinase substrate in neurons 1)
- Picalm (phosphatidylinositol binding clathrin assembly protein)
- Pik3c3 (phosphatidylinositol 3-kinase catalytic subunit type 3)
- Rab27b (RAB27B, member RAS oncogene family)
- Scrib (scribbled planar cell polarity)
- Sgip1 (SH3-domain GRB2-like (endophilin) interacting protein 1)
- Sh3gl1 (SH3-domain GRB2-like 1)
- Sh3gl2 (SH3-domain GRB2-like 2)
- Snap91 (synaptosomal-associated protein 91)
- Snca (synuclein, alpha)
- Sncb (synuclein, beta)
- Sncg (synuclein, gamma)
- Ston1 (stonin 1)
- Ston2 (stonin 2)
- Stx1a (syntaxin 1A (brain))
- Synj1 (synaptojanin 1)
- Synj2 (synaptojanin 2)
- Tbc1d24 (TBC1 domain family, member 24)
- Vamp2 (vesicle-associated membrane protein 2)
